TG(22:1(13Z)/20:2n6/22:1(13Z))
Homo sapiens, Harmonizome dataset HMDB Metabolites of Enzymes

Link: http://www.hmdb.ca/metabolites/HMDB51697
Set type: metabolite
Association: protein-metabolite associations by manual literature curation
Measurement: association by literature curation

Genes (34):
- PLB1 (phospholipase B1)
- LPL (lipoprotein lipase)
- APOA1 (apolipoprotein A1)
- CPT1B (carnitine palmitoyltransferase 1B)
- APOC3 (apolipoprotein C3)
- PNLIP (pancreatic lipase)
- MOGAT2 (monoacylglycerol O-acyltransferase 2)
- CD36 (CD36 molecule (CD36 blood group))
- PNPLA4 (patatin like domain 4, phospholipase and triacylglycerol lipase)
- LIPG (lipase G, endothelial type)
- MOGAT1 (monoacylglycerol O-acyltransferase 1)
- CPT2 (carnitine palmitoyltransferase 2)
- PNPLA3 (patatin like domain 3, 1-acylglycerol-3-phosphate O-acyltransferase)
- P4HB (prolyl 4-hydroxylase subunit beta)
- MGLL (monoglyceride lipase)
- CPT1A (carnitine palmitoyltransferase 1A)
- LIPA (lipase A, lysosomal acid type)
- CETP (cholesteryl ester transfer protein)
- PNLIPRP1 (pancreatic lipase related protein 1)
- APOB (apolipoprotein B)
- CEL (carboxyl ester lipase)
- CES1 (carboxylesterase 1)
- PNLIPRP2 (pancreatic lipase related protein 2 (gene/pseudogene))
- DGAT1 (diacylglycerol O-acyltransferase 1)
- MTTP (microsomal triglyceride transfer protein)
- LIPF (lipase F, gastric type)
- LIPC (lipase C, hepatic type)
- DGAT2 (diacylglycerol O-acyltransferase 2)
- MOGAT3 (monoacylglycerol O-acyltransferase 3)
- APOE (apolipoprotein E)
- SLC27A1 (solute carrier family 27 member 1)
- LIPE (lipase E, hormone sensitive type)
- APOA4 (apolipoprotein A4)
- APOA5 (apolipoprotein A5)
